Set: Congenital mesoblastic nephroma
Species: Homo sapiens
Database: Enrichr library Rare Diseases AutoRIF Gene Lists
Set type: genes associated with a disease
Resource: https://amp.pharm.mssm.edu/geneshot/

Genes (93):
- ACTA2 (actin alpha 2, smooth muscle)
- ADM (adrenomedullin)
- AGA (aspartylglucosaminidase)
- AMN (amnion associated transmembrane protein)
- ASL (argininosuccinate lyase)
- BAX (BCL2 associated X, apoptosis regulator)
- BCL2 (BCL2 apoptosis regulator)
- BCR (BCR activator of RhoGEF and GTPase)
- BIRC5 (baculoviral IAP repeat containing 5)
- BRAF (B-Raf proto-oncogene, serine/threonine kinase)
- CAPS (calcyphosine)
- CCND1 (cyclin D1)
- CCS (copper chaperone for superoxide dismutase)
- CD24 (CD24 molecule)
- CD34 (CD34 molecule)
- CD99 (CD99 molecule (Xg blood group))
- CDKN1A (cyclin dependent kinase inhibitor 1A)
- CHIA (chitinase acidic)
- CITED1 (Cbp/p300 interacting transactivator with ED-rich tail 1)
- CR1 (complement C3b/C4b receptor 1 (Knops blood group))
- CTCF (CCCTC-binding factor)
- CTNNB1 (catenin beta 1)
- DDR2 (discoidin domain receptor tyrosine kinase 2)
- DICER1 (dicer 1, ribonuclease III)
- DROSHA (drosha ribonuclease III)
- EFS (embryonal Fyn-associated substrate)
- EGFR (epidermal growth factor receptor)
- EML4 (EMAP like 4)
- EPCAM (epithelial cell adhesion molecule)
- ERBB2 (erb-b2 receptor tyrosine kinase 2)
- ETV6 (ETS variant transcription factor 6)
- F3 (coagulation factor III, tissue factor)
- FAS (Fas cell surface death receptor)
- FH (fumarate hydratase)
- FLI1 (Fli-1 proto-oncogene, ETS transcription factor)
- GAB2 (GRB2 associated binding protein 2)
- GPC3 (glypican 3)
- GRB2 (growth factor receptor bound protein 2)
- HPRT1 (hypoxanthine phosphoribosyltransferase 1)
- IGF1 (insulin like growth factor 1)
- IGF1R (insulin like growth factor 1 receptor)
- IGF2 (insulin like growth factor 2)
- INA (internexin neuronal intermediate filament protein alpha)
- INS (insulin)
- IRS1 (insulin receptor substrate 1)
- KIN (Kin17 DNA and RNA binding protein)
- KIT (KIT proto-oncogene, receptor tyrosine kinase)
- KRT7 (keratin 7)
- KY (kyphoscoliosis peptidase)
- MAF (MAF bZIP transcription factor)
- MAK (male germ cell associated kinase)
- MAP2K1 (mitogen-activated protein kinase kinase 1)
- MARS1 (methionyl-tRNA synthetase 1)
- MCM2 (minichromosome maintenance complex component 2)
- MDM2 (MDM2 proto-oncogene)
- MEST (mesoderm specific transcript)
- MKI67 (marker of proliferation Ki-67)
- MYC (MYC proto-oncogene, bHLH transcription factor)
- MYCN (MYCN proto-oncogene, bHLH transcription factor)
- NCAM1 (neural cell adhesion molecule 1)
- NES (nestin)
- NOTO (notochord homeobox)
- NTRK1 (neurotrophic receptor tyrosine kinase 1)
- NTRK2 (neurotrophic receptor tyrosine kinase 2)
- NTRK3 (neurotrophic receptor tyrosine kinase 3)
- PAX2 (paired box 2)
- PAX5 (paired box 5)
- PAX8 (paired box 8)
- PCNA (proliferating cell nuclear antigen)
- PI3 (peptidase inhibitor 3)
- PKD2 (polycystin 2, transient receptor potential cation channel)
- PKHD1 (PKHD1 ciliary IPT domain containing fibrocystin/polyductin)
- POLE (DNA polymerase epsilon, catalytic subunit)
- PRCC (proline rich mitotic checkpoint control factor)
- PTEN (phosphatase and tensin homolog)
- PTH (parathyroid hormone)
- REN (renin)
- RPE65 (retinoid isomerohydrolase RPE65)
- SCT (secretin)
- SIX1 (SIX homeobox 1)
- SMARCB1 (SWI/SNF related BAF chromatin remodeling complex subunit B1)
- SRC (SRC proto-oncogene, non-receptor tyrosine kinase)
- SSX2 (SSX family member 2)
- STAT3 (signal transducer and activator of transcription 3)
- TAFAZZIN (tafazzin, phospholipid-lysophospholipid transacylase)
- TFE3 (transcription factor binding to IGHM enhancer 3)
- THBS1 (thrombospondin 1)
- TOP2A (DNA topoisomerase II alpha)
- TP53 (tumor protein p53)
- TPM3 (tropomyosin 3)
- UMOD (uromodulin)
- WT1 (WT1 transcription factor)
- YWHAE (tyrosine 3-monooxygenase/tryptophan 5-monooxygenase activation protein epsilon)
